Gene list: GOBP_ACTIVATION_OF_IMMUNE_RESPONSE
Species: Homo sapiens
Database: MSigDB 2026.2.Hs, GO biological process
Description: activation of immune response
Exact source: GO:0002253

Members (618):
BTN3A1, FCGR2B, BLNK, EIF2AK2, CLEC4E, LAMP2, OAS3, CD276, XIAP, TNF, BTNL8, C5AR1, MIR708, C5, KCNK6, EGFR, GZMK, NFATC2, ZDHHC12, BTK, APPL1, RAB29, NR1D1, SIN3A, C1QA,
TRIM5, IKBKG, XRCC5, RNF144A, PRKD1, DHX35, ZDHHC3, PTPN2, NFKBIL1, CD226, PRKDC, PIK3R1, TIFAB, RNF135, SMAD6, TEC, CFD, CD79B, CARD11, UBE2N, TREX1, IGHG1, FCN1, PRKD2, ZC3H12A,
CMKLR1, SKAP1, NLRP1, MAPKAPK2, NMI, FPR3, NEK7, CD300LB, C3, KLRD1, IKBKE, PRNP, CD5L, S100A9, SARM1, TGFB1, HHLA2, KRT1, MASP1, TNIP1, CD3G, MARCHF5, CD28, MIR149, CD59,
BMX, ZDHHC1, C8A, ALPK1, TRGC1, NINJ1, BTNL3, FCRL3, CBLB, LAG3, OTUD4, TRIM3, IL1B, CSNK1A1, CFHR2, RELA, LPXN, MYO1G, C3AR1, IRF5, C4A, PTPN22, SMURF2, MIR34A, MIR4691,
PCBP2, BIRC2, BTNL9, PAK2, CREBBP, MYO1F, SQSTM1, FAM120A, RGCC, LILRA2, TICAM1, NFKBID, MOG, CR1L, CCDC134, MIR200C, UFD1, CD22, FCHO1, MICB, SLC19A1, RNF34, NLRP10, NOP53, BTN2A3P,
PUM1, CD36, PHPT1, C4B, CFH, NFKBIA, CLEC7A, BCL2, TARBP2, HLA-DRB1, TOMM70, CR2, IFI35, BPIFB1, SLC15A2, ABHD17A, FPR1, TNFAIP3, MIR520E, LBP, SRC, TSPAN6, MIR200B, VAV3, WNK1,
KLRC3, TAB1, MFHAS1, PLD2, PDCD1, PIKFYVE, IRAK3, CHUK, TRIM32, NLRC3, CLPB, LAT, PDE4B, HDAC6, NR1H4, TRAF6, DUSP22, SLC15A3, ZCCHC3, HERC5, BCL10, GRAMD4, PRKCB, IGKC, CD160,
CFB, ENPP3, TXK, GNAS, TAX1BP1, GRB2, HEXIM1, SFPQ, CD300A, ABHD8, F2RL1, AIM2, BTN1A1, CCR7, KCNK13, BANF1, GPR33, ITPRIPL1, C1R, C5AR2, NAGK, IGHG2, FCN3, MEF2C, APP,
BTN3A2, THEMIS, TRBC1, SLC15A4, KLRC2, RAB7B, MIR19A, CASR, GBP1, COLEC10, ZDHHC9, ZC3HAV1, BANK1, AP3B1, CD55, ERBIN, MAVS, PYCARD, IRF2, HCK, CD300LD, TRGC2, PTPRC, PLEKHA1, NPLOC4,
CLEC2B, EIF2B1, BTRC, VAV2, DUSP3, RNF125, TLR5, FYB2, GPR108, THEMIS2, RAB11FIP2, NFAM1, IKBKB, PIK3CA, NONO, CBL, KLRC4, TRIL, IFNG, RIOK3, ZNRF1, TLR3, MIR20A, PIK3CD, HLA-A,
GCSAM, RNF170, LRRC19, GPS2, C6, RPS6KA3, TNFRSF21, TNIP2, LAX1, PHB2, PDE4D, IRAK2, CLU, IRAK1, CTLA4, GPLD1, PLCG1, TYROBP, FYB1, GFI1, TRIM69, NFKB1, MATR3, MNDA, CD81,
FCER2, TKFC, NCR3, NLRP2B, PYDC5, IGHE, MEFV, ITK, MIR146A, FCMR, COLEC11, NR1H3, LILRA4, MS4A1, CD274, CFP, CR1, PTPRJ, IGHM, TRIM10, STOML2, GPR32P1, ACOD1, AARS2, OGT,
GCSAML, MAP2K6, GBP2, PLCG2, LRRC14, PRAM1, PRMT5, KCNN4, TRBC2, SYK, TRIM31, MIR18A, S100A8, STING1, HSPD1, BTN2A2, RSAD2, RFTN1, CD8B, PHB1, NLRP3, DHX58, BAG6, LATS2, MIR210,
HAVCR2, A2M, RBCK1, ARRB2, GDI1, SOS1, INPP5D, LCP2, ICOSLG, CSK, ECSIT, SMPDL3A, TRDC, CPTP, BECN1, TYRO3, LIME1, C8B, NLRC4, TRAF2, OR6A2, NLRP6, KLHL6, TASL, SH2D1A,
HSPA8, ZNRF4, PTPN11, IRGM, TRIM11, PDPK1, BRCC3, TLR10, IFI16, KHDRBS1, CD19, CD300LF, NOD2, THY1, EZR, AKT1, EIF2B4, GATA3, LYN, LY96, IRF7, PUM2, CD86, AURKB, BCAR1,
PRKCE, CASP1, CLEC2D, PTPN6, MBL2, STAP1, C1S, SERPING1, OTULIN, PRKCD, TIRAP, CFHR4, DDX3X, MYD88, PLPP4, MIR140, KIR2DS2, IGLC3, IGLC7, ADCY7, CD47, ZAP70, KAT2A, NECTIN2, NFKBIZ,
RNF115, BAX, SLA2, TRAF3, C7, BLK, CD247, PVRIG, ANKRD17, IFIH1, SMURF1, LIMK1, HMSD, BTN2A1, TLR9, HSPA1A, BIRC3, TNIP3, LILRB4, YWHAE, PARP1, CD3D, IRF1, BTNL2, CFHR5,
EP300, SMPDL3B, TRIM25, LTF, IGHG3, IGHD, WDFY1, TESPA1, IGLC1, RTN4, STMP1, CYBA, TLR7, HSP90AA1, MAPKAPK3, CD79A, PRKCH, IRF3, DDX60, C8G, C1QBP, SPPL3, CYLD, ITGAM, GBP5,
VSIG4, PPP6C, CD5, TRIM65, PAK3, MAP3K7, TLR8, ZDHHC18, UBASH3A, FPR2, C4BPB, TRIM15, HERC6, CD14, TBK1, ZBP1, CFI, DDX41, C1QB, MUL1, TMIGD3, MSR1, CLEC2A, CD3E, CARD8,
SPSB3, TRAT1, SLC46A2, CD46, RIPK2, DAB2IP, CACTIN, EIF2B3, HLA-DRB3, APPL2, CD80, USP18, FYN, FOXP1, TREML4, PTK2, KLRC1, USP17L2, ABL1, HSP90B1, PYHIN1, P2RX7, TLR1, LACC1, PQBP1,
OASL, TREM2, MASP2, CGAS, NCK1, SPG21, IGHG4, NR4A3, LYPLAL1, DENND1B, USP50, CD8A, PSPC1, HLA-DPB1, PTPRS, LAPTM5, NOD1, IPO5, TLR2, PELI2, RNF39, RBM14, HSPA1B, TIFA, PAK1,
IGLC6, MAPK8, C2, ZNFX1, IGHA2, TAOK3, OAS1, C9, C1QC, TRAC, MIR17, FCN2, GPR32, EPG5, IGHA1, PIK3AP1, BTNL10P, FGR, CD72, MALT1, CASP6, NCKAP1L, REG3G, CD38, C4BPA,
RC3H2, PYDC2, CLEC6A, NOS2, PLA2G6, USP15, LGR4, VTCN1, LCK, SIVA1, CD4, RAP1A, MIR520B, PJA2, ERMAP, NAIP, HMGB1, TLR4, INAVA, SH2B2, LRCH4, IRAK4, PLSCR1, SCIMP, SLC39A6,
CFHR3, PLD3, EIF2B2, NLRX1, VAV1, ITCH, BTN3A3, ZNF683, UNC93B1, CCDC92, DGKZ, TICAM2, RC3H1, FGL1, DHX33, PPT1, LGALS3, CEACAM1, PDCD1LG2, SUSD4, CFHR1, HLA-DQB1, PPP2CA, CTSS, FFAR2,
YES1, XRCC6, LAT2, MARK4, S100A14, RNF31, GPATCH3, EIF2B5, RIGI, UBQLN1, TRAF3IP3, LATS1, TLR6, SIRAL1, ZDHHC5, SEC14L1, UBR2, FBXL2
